Relations of Homo sapiens ZNF552 in curated interaction databases, through Pathway Commons

ZNF552 interacts with ANKRD11 (IntAct/BioGRID) [PMID 32296183]; AP1M1 (IntAct/BioGRID) [PMID 32296183]; CARD10 (IntAct/BioGRID) [PMID 32296183]; CBX3 (IntAct) [PMID 21888893]; CBX5 (IntAct/BioGRID) [PMID 20562864]; CCDC125 (IntAct/BioGRID) [PMID 32296183]; CCDC57 (IntAct/BioGRID) [PMID 32296183]; CCNDBP1 (IntAct/BioGRID) [PMID 32296183]; CIB3 (IntAct/BioGRID) [PMID 32296183]; CTNNA3 (IntAct/BioGRID) [PMID 32296183]; CUL3 (BioGRID) [PMID 35563538]; CYSRT1 (IntAct/BioGRID) [PMID 32296183]; DVL3 (IntAct/BioGRID) [PMID 32296183]; FRS3 (IntAct/BioGRID) [PMID 32296183]; GEM (IntAct/BioGRID) [PMID 32296183]; GOLGA6L9 (IntAct/BioGRID) [PMID 32296183]; GYS1 (IntAct/BioGRID) [PMID 32296183]; HOXB5 (IntAct/BioGRID) [PMID 32296183]; INO80B (IntAct/BioGRID) [PMID 32296183]; KCTD7 (IntAct/BioGRID) [PMID 32296183]; KRTAP4-11 (IntAct/BioGRID) [PMID 32296183]; KRTAP4-5 (IntAct/BioGRID) [PMID 32296183]; LNX1 (IntAct/BioGRID) [PMID 32296183]; MEN1 (BioGRID) [PMID 35850772]; MID2 (IntAct/BioGRID) [PMID 32296183].
ZNF552 interacts with PHF24 (IntAct/BioGRID) [PMID 32296183]; PRKD2 (BioGRID) [PMID 30652415]; SCNM1 (IntAct/BioGRID) [PMID 32296183]; TEKT4 (IntAct/BioGRID) [PMID 32296183]; TP53BP2 (BioGRID) [PMID 32296183]; TRIM28 (BioGRID) [PMID 33961781, 35271311]; TRIM41 (IntAct/BioGRID) [PMID 32296183]; ZBTB16 (IntAct/BioGRID) [PMID 32296183]; ZNF648 (IntAct/BioGRID) [PMID 32296183]; ZNF655 (IntAct/BioGRID) [PMID 32296183]; ZNF792 (IntAct/BioGRID) [PMID 32296183]; ZNF835 (IntAct/BioGRID) [PMID 32296183]; ZNF837 (IntAct/BioGRID) [PMID 32296183]; ZRANB1 (IntAct/BioGRID) [PMID 32296183].